Organism: Homo sapiens
Source: Human Phenotype Ontology gene annotations

Genes with this phenotype in their diseases (2):
- CCND1 (cyclin D1): multiple myeloma (OMIM:254500)
- LIG4 (DNA ligase 4): multiple myeloma (OMIM:254500)

Further genes annotated to more specific terms (1):
MYD88

Phenotype: Paraproteinemia
An abnormal immunoglobulin or part of an Ig (light chain) in the circulation. Paraproteins are typically produced by a clonal population of B-cell derived plasma cells.
Identifier: HP:0031047
Synonyms: Monoclonal hypergammaglobulinemia
Parent terms: is a Increased circulating immunoglobulin concentration
Child terms with annotated genes: Monoclonal elevation of circulating IgM concentration (1)
